Disease: progressive bulbar palsy
Species: Rattus norvegicus
Database: Rat Genome Database disease ontology annotations
Description: A motor neuron disease marked by progressive weakness of the muscles innervated by cranial nerves of the lower brain stem. Clinical manifestations include dysarthria, dysphagia, facial weakness, tongue weakness, and fasciculations of the tongue and facial muscles. The adult form of the disease is marked initially by bulbar weakness which progresses to involve motor neurons throughout the neuroaxis. Eventually this condition may become indistinguishable from AMYOTROPHIC LATERAL SCLEROSIS. Fazio-Londe syndrome is an inherited form of this illness which occurs in children and young adults. (Adams et al., Principles of Neurology, 6th ed, p1091; Brain 1992 Dec;115(Pt 6):1889-1900)
Identifier: DOID:681
Synonyms: bulbar palsies; Bulbar Palsy; bulbar paralyses; Bulbar Paralysis; progressive bulbar palsies
Parent terms: is a motor neuron disease
Child terms with annotated genes: Brown-Vialetto-Van Laere syndrome (3); Fazio-Londe disease (1); Worster-Drought Syndrome (1)
Evidence codes: ISO sequence orthology

Genes annotated directly (7):
- Atp13a2 (ATPase cation transporting 13A2): ISO from ClinVar
- Cacna1a (calcium voltage-gated channel subunit alpha1 A): ISO from ClinVar PMID:10371528
- Cntnap1 (contactin associated protein 1): ISO from ClinVar PMID:25741868
- Mecp2 (methyl CpG binding protein 2): ISO from ClinVar PMID:25741868
- Scn8a (sodium voltage-gated channel alpha subunit 8): ISO from ClinVar PMID:27900360
- Slc52a3 (solute carrier family 52 member 3): ISO from CTD
- Unc13a (unc-13 homolog A): ISO from ClinVar PMID:25741868

Further genes annotated to more specific terms (3):
Slc52a2 Tmtc4 Pex6
